GOBP_CELLULAR_RESPONSE_TO_NICOTINE
Homo sapiens, MSigDB 2026.2.Hs, GO biological process

cellular response to nicotine

Exact source: GO:0071316

Members (7):
B2M NFKB1 RELA TNF NTRK1 BAD CHRNA2
